Organism: Xenopus laevis
Source: Gene Ontology annotations
Aspect: molecular function
Evidence codes: IEA electronic annotation; ISS sequence or structural similarity

Genes annotated directly (1):
- dxo.L (decapping exoribonuclease L homeolog): enables, ISS

Genes annotated directly: enables, IEA (8):
dclre1b.L fan1.L fen1.L fen1.S trir.L trir.S xrn1.L xrn1.S

Further genes annotated to more specific terms (3):
exo1.S, pld3.L, xrn2.L

GO term: 5'-3' exonuclease activity
Catalysis of the hydrolysis of ester linkages within nucleic acids by removing nucleotide residues from the 5' end.
Identifier: GO:0008409
Parent terms: is a exonuclease activity
Child terms with annotated genes: 5'-3' RNA exonuclease activity (4); 5'-3' DNA exonuclease activity (2)
